GO term: presynaptic membrane assembly
Species: Drosophila melanogaster
Database: Gene Ontology annotations
Description: The aggregation, arrangement and bonding together of a set of components to form a presynaptic membrane, including any proteins associated with the membrane, but excluding other cellular components. A presynaptic membrane is a specialized area of membrane of the axon terminal that faces the plasma membrane of the neuron or muscle fiber with which the axon terminal establishes a synaptic junction.
Identifier: GO:0097105
Synonyms: pre-synaptic membrane assembly
Parent terms: is a membrane assembly; is a presynaptic membrane organization; part of presynapse assembly
Child terms with annotated genes: neurexin clustering involved in presynaptic membrane assembly (1)
Aspect: biological process
Evidence codes: IBA biological aspect of ancestor; IMP mutant phenotype

Genes annotated directly (2):
- Nrx-1 (Neurexin 1): involved in, IMP PMID:19896112
- Nrx-IV (Neurexin IV): involved in, IMP PMID:19896112

Genes annotated directly: involved in, IBA (4):
Nlg3, Nlg1, Nlg2, Nlg4
